DisGeNET
Organism: Homo sapiens
Source: Enrichr
Each entry lists genes associated with a disease.

Hyperplasia of malar bones: CTDP1, LAS1L, HBB, XRCC4, NBN, NSMCE2, HDAC8
Hyperplasia of nasal tip: FLCN, KCNJ6, AUTS2, OBSL1, PIGY
Hyperthyroxinemia, Familial Dysalbuminemic: OXA1L, ALB, TRT-AGT7-1, GC, HCCS, SERPINA7, SHBG
Hypertriglyceridemic Waist: CPT1A, HNF1A, ABCG1, LITAF, APOB
Hypertrophic nerve changes: EGR2, PRX, MPZ, PMP22, LITAF, GDAP1
Hypertrophy of cranial bones: CA2, GJA1, TNFRSF11A, PIK3CA, TNFSF11, LRP5, SOST, TNFRSF11B
Hypertrophy of forehead: RNF125, MEIS2, SRC, FMR1, FLNA, SUMF1
Hypertrophy of nasal tip: FLCN, KCNJ6, AUTS2, OBSL1, PIGY
Hypertrophy of tonsils: IDUA, TNFRSF13B, AKT2, CD40LG, DEFB1
Hypertyrosinemia: TAT, QPCT, GLYAT, HPD, SACS, FAH
Hyperventilation: CDKL5, HLCS, CPLANE1, NRXN1, AHR, TCF4, FBP1, VAV3
Hypoactive Sexual Desire Disorder: CYP17A1, GRIA3, GRIA1, CYP2D6, PRL, GRIK2
Hypoalgesia: NRP1, SHH, CALCA, NPY, ANK1, NGF, SLC6A4, PGF
Hypocalcemic seizures: GCM2, CYP27B1, FAM111A, VDR, TBCE, GATA3
Hypocalciuric hypercalcemia: CDKN1B, PTH, CASR, CALCA, GNA11, AP2S1, MEN1
Hypochloremia (disorder): SLC26A3, MAGED2, SLC12A1, BSND, CLCNKB, CLCNKA, KCNJ1
Hypocomplementaemia: OR2AG1, CFH, LY6E, ATM, IL18, MBL2, C3
Hypodysfibrinogenemia: FGB, FGG, UROD, FN1, F3, FGA
Hypogeusia: KIF1A, SCN9A, WNK1, ELP1, RETREG1, SLC39A4
Hypointensity of cerebral white matter on MRI: TYMP, ADSL, LAMA2, UBE2A, POLG, FGFR2
Hypokalemic alkalosis: CYP17A1, HSD11B2, SLC12A3, KCNJ10, SCNN1G, CYP11B1, SCNN1B
Hypokalemic metabolic alkalosis: SLC12A3, KCNJ10, SLC26A3, SLC12A1, CLCNKB, KCNJ1
Hypokinesia of the tongue: GRIP1, FRAS1, ALS2, VPS13A, FREM2
Hypomagnesemia 1, Intestinal: ACTN4, CLDN16, VEGFD, TRPM6, PKD2, TRPM7
Hypomenorrhea: PER3, SOCS3, HTR7, GNAQ, PNPLA6, LIFR, CLOCK, NPSR1
Hypoparathyroidism familial isolated: GCM2, PTH, CASR, GNA11, MIR184, AGA, CGA, TP53
Hypopharyngeal Cancer: NGFR, CDKN2A, HGF, NBN, MIR451A, NLRP2, ETS2, MIR203A
Hypopharyngeal Neoplasms: INTS2, CDKN1A, GNAS, FGF3, LGALS7, TP53
Hypophonia: NR4A2, HSPG2, SNCAIP, SYNJ1, DNAJC6, SLC52A3, TRIM37, DCTN1
Hypoplasia of lower limb: NOG, CHUK, SHOX, FGFR3, PAPSS2
Hypoplasia of muscle: GLE1, COLEC11, SLC16A2, FLNA, MAP3K7, ATP6V0A2
Hypoplasia of the cochlea: KCNJ10, EYA1, SIX5, SIX1, DDX11, FOXI1, SLC26A4
Hypoplastic facial bones: LMNA, CEP120, DYM, ZMPSTE24, FIG4
Hypoplastic fifth fingernail: SMARCB1, SMARCE1, ARID1A, ARID1B, SOX11, SMARCA4, ARID2
Hypoplastic frontal sinuses: SFRP4, FLNA, COL11A1, TRIM37, AGA, ALX3, RUNX2
Hypoplastic male external genitalia: FKRP, NIPBL, RIPK4, TMEM216, POMT1, POMT2, FKTN, LARGE1
Hypoplastic pubic bone: COL2A1, TBX15, CUL7, COL11A2, CCDC8, INPPL1, OBSL1, MATN3
Hypoplastic sternum: NFIX, NIPBL, NOG, SETBP1, BUB1B, ARID1B
Hypoplastic superior helix: GRIP1, FRAS1, PLCB4, FREM2, GNAI3, TFAP2A
Hypoprebetalipoproteinemia, Acanthocytosis, Retinitis Pigmentosa, And Pallidal Degeneration: SMARCAL1, PANK2, ANGPTL4, PTN, ANKS4B, AKR1B10, ANGPTL2
